milk allergy
Homo sapiens, Alliance of Genome Resources disease annotations

A food allergy that results in adverse immune reaction to one or more of the proteins in cow's milk and/or the milk of other animals, which are normally harmless to the non-allergic individual.

Identifier: DOID:4376
Synonyms: milk allergic reaction; milk allergies; Milk Hypersensitivities; milk hypersensitivity
Parent terms: is a food allergy
Evidence codes: IAGP association of genotype and phenotype

Associated genes (1):
- IL13 (interleukin 13): implicated, IAGP PMID:19220774
